Module: M16.41
Species: Homo sapiens
Database: BloodGen3 blood transcription modules
Module aggregate: A2
Method: co-expression across 16 blood transcriptome conditions

Genes (48):
YAF2, LOC643284, PAGR1, RNF126, LOC143543, PEX5, ATP2A2, LOC440927, OTUB1, TBL2, POLR1H, RNF41, SEC11C, PTRHD1, IFI6, PQBP1, RER1, CIRBP, TMEM185A, SNRPB2, RPL37A, OXA1L, POMT1, C11orf24, CHD1L,
TCEAL8, RPS27, HMGB1P1, LEMD2, TIMM8B, RACK1, CNOT2, DVL2, RPS16, UBE2Z, LOC653314, COA1, LCMT1, NUTF2, SGF29, LRRC8D, CLCN6, ALDOC, LOC647000, TUBB, TYW1, UTP23, LOC645317
